# GO0048675 axon extension

Organism: Rattus norvegicus
Source: miEAA, miRWalk GO mature

microRNAs (1):
rno-miR-290
